# myeloid leukemia associated with Down Syndrome

Organism: Drosophila melanogaster
Source: Alliance of Genome Resources disease annotations
Evidence codes: IEA electronic annotation

An acute megakaryocytic leukemia occurring in children with Down syndrome and that has material basis in mutation in the GATA1 gene.

Associated genes (2):
- srp (serpent): implicated via orthology, IEA based on GATA1 (Hsa)
- GATAd (GATAd): implicated via orthology, IEA based on GATA1 (Hsa)

Identifier: DOID:0080798
Synonyms: ACUTE MEGAKARYOBLASTIC LEUKEMIA IN DOWN SYNDROME; megakaryoblastic leukemia of Down syndrome
Parent terms: is a Down syndrome; is a syndrome; is a acute megakaryocytic leukemia
